# pyrimidine ribonucleotide metabolic process

Organism: Xenopus tropicalis
Source: Gene Ontology annotations
Aspect: biological process
Evidence codes: IEA electronic annotation

The chemical reactions and pathways involving a pyrimidine ribonucleotide, a compound consisting of nucleoside (a pyrimidine base linked to a ribose sugar) esterified with a phosphate group at either the 3' or 5'-hydroxyl group of the sugar.

Genes annotated directly (1):
- cda (cytidine deaminase): acts upstream of or within, IEA

Further genes annotated to more specific terms (22):
ak9 cad cmpk1 ctps1 ctps2 dhodh entpd4 entpd7 LOC116407971 nme2 nme3 nme4 nme5 nme6 nme7 nme9 uck1 uck2 uckl1 umps upp1 upp2

Identifier: GO:0009218
Synonyms: pyrimidine ribonucleotide metabolism
Parent terms: is a pyrimidine nucleotide metabolic process; is a ribonucleotide metabolic process
Child terms with annotated genes: pyrimidine ribonucleotide biosynthetic process (20); pyrimidine ribonucleotide catabolic process (2); CTP metabolic process (15); UDP metabolic process (4); UMP metabolic process (9); UTP metabolic process (8); CDP metabolic process (2)
